Streptococcus equi subsp. equi: curated Gene Ontology annotations
Source: UniProt-GOA
Evidence codes: IPI physical interaction

protein binding (molecular function, GO:0005515)
- fne (Thioester domain-containing protein): enables, IPI with UniProtKB:P02751 PMID:25290767
